Compound: etoxadrol
Species: Rattus norvegicus
Database: DrugCentral

Targets (7):
- Grin2c (glutamate ionotropic receptor NMDA type subunit 2C): pKi 6.97; ion channel
- Grin2b (glutamate ionotropic receptor NMDA type subunit 2B): pKi 6.97; ion channel
- Grin3a (glutamate ionotropic receptor NMDA type subunit 3A): pKi 6.97; ion channel
- Grin3b (glutamate ionotropic receptor NMDA type subunit 3B): pKi 6.97; ion channel
- Grin1 (glutamate ionotropic receptor NMDA type subunit 1): pKi 6.97; ion channel
- Grin2a (glutamate ionotropic receptor NMDA type subunit 2A): pKi 6.97; ion channel
- Grin2d (glutamate ionotropic receptor NMDA type subunit 2D): pKi 6.97; ion channel
